GO term: inositol phosphate phosphatase activity
Species: Schizosaccharomyces pombe
Database: Gene Ontology annotations
Description: Catalysis of the reaction: inositol phosphate(n) + H2O = inositol phosphate(n-1) + phosphate. This reaction is the removal of a phosphate group from an inositol phosphate.
Identifier: GO:0052745
Parent terms: is a phosphatase activity
Child terms with annotated genes: inositol bisphosphate phosphatase activity (2); inositol trisphosphate phosphatase activity (3); inositol tetrakisphosphate phosphatase activity (1); inositol pentakisphosphate phosphatase activity (1)
Aspect: molecular function
Evidence codes: IMP mutant phenotype; ISS sequence or structural similarity

Genes annotated directly (2):
- aps1 (diadenosine 5',5'''-p1,p6-hexaphosphate hydrolase Aps1): enables, IMP (part of intracellular phosphate ion homeostasis) PMID:31276588
- SPOM_SPBC21H7.03C (multiple inositol polyphosphate phosphatase): enables, ISS

Further genes annotated to more specific terms (3):
syj2 tol1 syj1
